Organism: Rattus norvegicus
Source: Alliance of Genome Resources disease annotations
Evidence codes: IEA electronic annotation

Associated genes (2):
- Ctcf (CCCTC-binding factor): implicated via orthology, IEA based on CTCF (Dme), CTCF (Hsa)
- Ctcfl1 (CCCTC-binding factor like 1): implicated via orthology, IEA based on CTCF (Dme)

Disease: autosomal dominant intellectual developmental disorder 21
An autosomal dominant intellectual developmental disorder that has material basis in an autosomal dominant mutation of the CTCF gene on chromosome 16q22.1.
Identifier: DOID:0070051
Synonyms: autosomal dominant mental retardation 21; autosomal dominant non-syndromic intellectual disability 21; CTCF-RELATED CONDITION; CTCF-RELATED DISORDER; CTCF-RELATED NEURODEVELOPMENTAL DISORDER; INTELLECTUAL DISABILITY-FEEDING DIFFICULTIES-DEVELOPMENTAL DELAY-MICROCEPHALY SYNDROME
Parent terms: is a autosomal dominant intellectual developmental disorder
